Gene list: MP:0010895 increased lung compliance
Species: Mus musculus
Database: Enrichr library MGI Mammalian Phenotype 2017
Set type: genes associated with a phenotype

Genes (13):
Fut8 Mfap4 Ncf1 Atp7a Kl Apoe Cftr Tlr4 Sftpa1 Fbn1 Selenon Smpd3 Ltbp4
